Set: coreceptor activity
Species: Homo sapiens
Database: Harmonizome dataset GO Molecular Function Annotations 2015
Description: Combining with an extracellular or intracellular messenger, and in cooperation with a nearby primary receptor, initiating a change in cell activity. (Gene Ontology, GO_0015026)
Link: http://amigo.geneontology.org/amigo/term/GO:0015026
Set type: molecular function

Genes (28):
- ACKR3 (atypical chemokine receptor 3)
- ACVR2A (activin A receptor type 2A)
- CCR5 (C-C motif chemokine receptor 5)
- CCR8 (C-C motif chemokine receptor 8)
- CD28 (CD28 molecule)
- CD4 (CD4 molecule)
- CD80 (CD80 molecule)
- CD86 (CD86 molecule)
- CD8A (CD8 subunit alpha)
- CD8B (CD8 subunit beta)
- CXCR4 (C-X-C motif chemokine receptor 4)
- CXCR6 (C-X-C motif chemokine receptor 6)
- HJV (hemojuvelin BMP co-receptor)
- IGSF1 (immunoglobulin superfamily member 1)
- LRP5 (LDL receptor related protein 5)
- LRP6 (LDL receptor related protein 6)
- LY96 (lymphocyte antigen 96)
- NECTIN1 (nectin cell adhesion molecule 1)
- NECTIN2 (nectin cell adhesion molecule 2)
- NRP1 (neuropilin 1)
- RAMP1 (receptor activity modifying protein 1)
- RAMP2 (receptor activity modifying protein 2)
- RAMP3 (receptor activity modifying protein 3)
- RGMA (repulsive guidance molecule BMP co-receptor a)
- RGMB (repulsive guidance molecule BMP co-receptor b)
- TGFBR3 (transforming growth factor beta receptor 3)
- TMIGD2 (transmembrane and immunoglobulin domain containing 2)
- ZP2 (zona pellucida glycoprotein 2)
